Cell type: Cancer cell, Brain
Species: Homo sapiens
Database: CellMarker 2.0
Cell Ontology: CL:0001064
Papers: Quiescent human glioblastoma cancer stem cells drive tumor initiation, expansion, and recurrence following chemotherapy. Developmental cell 2022 (PMID 35016005)
Tissue: Brain
Condition: normal

Marker genes (1):
- EGFR (epidermal growth factor receptor): experiment (PMID 35016005)
